Organism: Homo sapiens
Source: Enrichr library Jensen DISEASES
Set type: genes associated with a disease
Resource: http://diseases.jensenlab.org/

Genes (11):
- PTH1R (parathyroid hormone 1 receptor)
- KCNQ1OT1 (KCNQ1 opposite strand/antisense transcript 1)
- NR0B1 (nuclear receptor subfamily 0 group B member 1)
- CDKN1C (cyclin dependent kinase inhibitor 1C)
- LRRK1 (leucine rich repeat kinase 1)
- SBDS (SBDS ribosome maturation factor)
- NKX3-2 (NK3 homeobox 2)
- WDR35 (WD repeat domain 35)
- PTHLH (parathyroid hormone like hormone)
- PTH (parathyroid hormone)
- COL10A1 (collagen type X alpha 1 chain)

Gene set: Metaphyseal dysplasia
